Organism: Homo sapiens
Source: Enrichr library Orphanet Augmented 2021
Set type: genes associated with a disease
Resource: http://www.orphadata.org/

Genes (101):
- GPS1 (G protein pathway suppressor 1)
- WDR18 (WD repeat domain 18)
- MRPL28 (mitochondrial ribosomal protein L28)
- ADRM1 (ADRM1 26S proteasome ubiquitin receptor)
- SLC25A10 (solute carrier family 25 member 10)
- DDOST (dolichyl-diphosphooligosaccharide--protein glycosyltransferase non-catalytic subunit)
- TMEM147 (transmembrane protein 147)
- HSPBP1 (HSPA (Hsp70) binding protein 1)
- SNRPB (small nuclear ribonucleoprotein polypeptides B and B1)
- RPL8 (ribosomal protein L8)
- LMAN2 (lectin, mannose binding 2)
- SNRPD2 (small nuclear ribonucleoprotein D2 polypeptide)
- ZNF593 (zinc finger protein 593)
- PSMC3 (proteasome 26S subunit, ATPase 3)
- MCRS1 (microspherule protein 1)
- IDH3B (isocitrate dehydrogenase (NAD(+)) 3 non-catalytic subunit beta)
- DNPH1 (2'-deoxynucleoside 5'-phosphate N-hydrolase 1)
- KARS1 (lysyl-tRNA synthetase 1)
- STRA13
- PMPCA (peptidase, mitochondrial processing subunit alpha)
- TUFM (Tu translation elongation factor, mitochondrial)
- SLC25A5 (solute carrier family 25 member 5)
- EXOSC5 (exosome component 5)
- AAMP (angio associated migratory cell protein)
- MRPL2 (mitochondrial ribosomal protein L2)
- POP7 (POP7 ribonuclease P/MRP subunit)
- APEH (acylaminoacyl-peptide hydrolase)
- HSD17B10 (hydroxysteroid 17-beta dehydrogenase 10)
- DDX49 (DEAD-box helicase 49)
- SNRPC (small nuclear ribonucleoprotein polypeptide C)
- CYC1 (cytochrome c1)
- AURKAIP1 (aurora kinase A interacting protein 1)
- MDH2 (malate dehydrogenase 2)
- THAP4 (THAP domain containing 4)
- LSM4 (LSM4 homolog, U6 small nuclear RNA and mRNA degradation associated)
- NDUFAB1 (NADH:ubiquinone oxidoreductase subunit AB1)
- MRPL37 (mitochondrial ribosomal protein L37)
- YIF1A (Yip1 interacting factor homolog A, membrane trafficking protein)
- MRPS34 (mitochondrial ribosomal protein S34)
- NAXE (NAD(P)HX epimerase)
- FARSA (phenylalanyl-tRNA synthetase subunit alpha)
- NUDC (nuclear distribution C, dynein complex regulator)
- NOC4L (nucleolar complex associated 4 homolog)
- MRPL14 (mitochondrial ribosomal protein L14)
- ECHS1 (enoyl-CoA hydratase, short chain 1)
- TBL3 (transducin beta like 3)
- C1QBP (complement C1q binding protein)
- RPLP0 (ribosomal protein lateral stalk subunit P0)
- ATP5F1B (ATP synthase F1 subunit beta)
- TMEM161A (transmembrane protein 161A)
- EIF5A (eukaryotic translation initiation factor 5A)
- PA2G4 (proliferation-associated 2G4)
- PSMD8 (proteasome 26S subunit, non-ATPase 8)
- IMPDH2 (inosine monophosphate dehydrogenase 2)
- MRPL12 (mitochondrial ribosomal protein L12)
- MRPL4 (mitochondrial ribosomal protein L4)
- MRPS2 (mitochondrial ribosomal protein S2)
- NOC2L (NOC2 like nucleolar associated transcriptional repressor)
- PES1 (pescadillo ribosomal biogenesis factor 1)
- MRPS26 (mitochondrial ribosomal protein S26)
- NTMT1 (N-terminal Xaa-Pro-Lys N-methyltransferase 1)
- PRPF31 (pre-mRNA processing factor 31)
- RPS5 (ribosomal protein S5)
- UQCRC1 (ubiquinol-cytochrome c reductase core protein 1)
- TRAP1 (TNF receptor associated protein 1)
- SNRNP25 (small nuclear ribonucleoprotein U11/U12 subunit 25)
- PUF60 (poly(U) binding splicing factor 60)
- CLPP (caseinolytic mitochondrial matrix peptidase proteolytic subunit)
- SLX9 (SLX9 ribosome biogenesis factor)
- EIF3I (eukaryotic translation initiation factor 3 subunit I)
- DCTPP1 (dCTP pyrophosphatase 1)
- MRPL38 (mitochondrial ribosomal protein L38)
- NAA10 (N-alpha-acetyltransferase 10, NatA catalytic subunit)
- PSMC4 (proteasome 26S subunit, ATPase 4)
- NDUFB10 (NADH:ubiquinone oxidoreductase subunit B10)
- NHP2 (NHP2 ribonucleoprotein)
- MCAT (malonyl-CoA-acyl carrier protein transacylase)
- MRPL11 (mitochondrial ribosomal protein L11)
- CCDC51 (coiled-coil domain containing 51)
- MIF (macrophage migration inhibitory factor)
- RRP9 (ribosomal RNA processing 9, U3 small nucleolar RNA binding protein)
- TIMM13 (translocase of inner mitochondrial membrane 13)
- RPS2 (ribosomal protein S2)
- NME2 (NME/NM23 nucleoside diphosphate kinase 2)
- DDX56 (DEAD-box helicase 56)
- POLDIP2 (DNA polymerase delta interacting protein 2)
- POLD2 (DNA polymerase delta 2, accessory subunit)
- NDUFV1 (NADH:ubiquinone oxidoreductase core subunit V1)
- APRT (adenine phosphoribosyltransferase)
- RUVBL2 (RuvB like AAA ATPase 2)
- FASTKD4 (FASTK mitochondrial RNA regulator 4)
- PPM1G (protein phosphatase, Mg2+/Mn2+ dependent 1G)
- MLST8 (MTOR associated protein MLST8)
- SHMT2 (serine hydroxymethyltransferase 2)
- IFRD2 (interferon related developmental regulator 2)
- PHB1 (prohibitin 1)
- PRMT1 (protein arginine methyltransferase 1)
- STOML2 (stomatin like 2)
- CCT7 (chaperonin containing TCP1 subunit 7)
- AHCY (adenosylhomocysteinase)
- DDX54 (DEAD-box helicase 54)

Set: Combined oxidative phosphorylation defect type 4 ORPHA:254925
